Charcot-Marie-Tooth disease X-linked recessive 4
Rattus norvegicus, Rat Genome Database disease ontology annotations

A Charcot-Marie-Tooth disease X-linked that has material basis in mutation in the AIFM1 gene on chromosome Xq26.

Identifier: DOID:0110212
Synonyms: axonal motor-sensory neuropathy with deafness and mental retardation; Charcot-Marie-Tooth disease with deafness and mental retardation; Charcot-Marie-Tooth disease X-linked recessive, type 4; CMT4X; CMTX4; Cowchock syndrome
Parent terms: is a Charcot-Marie-Tooth disease type X; is a X-linked recessive disease; is a sensorineural hearing loss; is a X-Linked Intellectual Developmental Disorders
Evidence codes: ISO sequence orthology

Genes annotated directly (1):
- Aifm1 (apoptosis inducing factor, mitochondria associated 1): ISO from CTD; ISO from OMIM
